nucleoside bisphosphate metabolic process
Homo sapiens, Harmonizome dataset GO Biological Process Annotations 2015

The chemical reactions and pathways involving a nucleoside bisphosphate, a compound consisting of a nucleobase linked to a deoxyribose or ribose sugar esterified with one phosphate group attached to each of two different hydroxyl groups on the sugar. (Gene Ontology, GO_0033865)

Link: http://amigo.geneontology.org/amigo/term/GO:0033865
Set type: biological process

Genes (35):
ACACA, ACACB, ACLY, ACOT7, BPNT1, COASY, CROT, DCAKD, ENPP1, HMGCR, MCCC2, MCEE, MLYCD, NUDT7, PANK1, PANK2, PANK3, PANK4, PAPSS1, PAPSS2, PPCDC, PPCS, SLC26A1, SLC26A2, SLC35B2,
SLC35B3, SULT1A1, SULT1A2, SULT1B1, SULT1C2, SULT1C4, SULT1E1, SULT2A1, SULT2B1, SULT4A1
